Organism: Homo sapiens
Source: MSigDB 2026.2.Hs, GO biological process

Members (85):
- ABCB6 (ATP binding cassette subfamily B member 6 (LAN blood group))
- ADAMTS20 (ADAM metallopeptidase with thrombospondin type 1 motif 20)
- ADAMTS9 (ADAM metallopeptidase with thrombospondin type 1 motif 9)
- ANKRD27 (ankyrin repeat domain 27)
- AP1B1 (adaptor related protein complex 1 subunit beta 1)
- AP1G1 (adaptor related protein complex 1 subunit gamma 1)
- AP1M1 (adaptor related protein complex 1 subunit mu 1)
- AP1S1 (adaptor related protein complex 1 subunit sigma 1)
- AP1S2 (adaptor related protein complex 1 subunit sigma 2)
- AP1S3 (adaptor related protein complex 1 subunit sigma 3)
- AP3B1 (adaptor related protein complex 3 subunit beta 1)
- AP3D1 (adaptor related protein complex 3 subunit delta 1)
- AP3M1 (adaptor related protein complex 3 subunit mu 1)
- AP3S1 (adaptor related protein complex 3 subunit sigma 1)
- AP3S2 (adaptor related protein complex 3 subunit sigma 2)
- APOE (apolipoprotein E)
- ARL6 (ARF like GTPase 6)
- ATP6AP2 (ATPase H+ transporting accessory protein 2)
- ATP7A (ATPase copper transporting alpha)
- BACE2 (beta-secretase 2)
- BBS2 (Bardet-Biedl syndrome 2)
- BBS4 (Bardet-Biedl syndrome 4)
- BBS5 (Bardet-Biedl syndrome 5)
- BBS7 (Bardet-Biedl syndrome 7)
- BCL2 (BCL2 apoptosis regulator)
- BLOC1S1 (biogenesis of lysosomal organelles complex 1 subunit 1)
- BLOC1S2 (biogenesis of lysosomal organelles complex 1 subunit 2)
- BLOC1S3 (biogenesis of lysosomal organelles complex 1 subunit 3)
- BLOC1S4 (biogenesis of lysosomal organelles complex 1 subunit 4)
- BLOC1S5 (biogenesis of lysosomal organelles complex 1 subunit 5)
- BLOC1S6 (biogenesis of lysosomal organelles complex 1 subunit 6)
- CD63 (CD63 molecule)
- CITED1 (Cbp/p300 interacting transactivator with ED-rich tail 1)
- DCT (dopachrome tautomerase)
- DTNBP1 (dystrobrevin binding protein 1)
- EDNRA (endothelin receptor type A)
- EDNRB (endothelin receptor type B)
- ENPP1 (ectonucleotide pyrophosphatase/phosphodiesterase 1)
- GPR143 (G protein-coupled receptor 143)
- HPS1 (HPS1 biogenesis of lysosomal organelles complex 3 subunit 1)
- HPS3 (HPS3 biogenesis of lysosomal organelles complex 2 subunit 1)
- HPS4 (HPS4 biogenesis of lysosomal organelles complex 3 subunit 2)
- HPS5 (HPS5 biogenesis of lysosomal organelles complex 2 subunit 2)
- HPS6 (HPS6 biogenesis of lysosomal organelles complex 2 subunit 3)
- KIF13A (kinesin family member 13A)
- KIT (KIT proto-oncogene, receptor tyrosine kinase)
- LRMDA (leucine rich melanocyte differentiation associated)
- LYST (lysosomal trafficking regulator)
- MAP2K1 (mitogen-activated protein kinase kinase 1)
- MC1R (melanocortin 1 receptor)
- MEF2C (myocyte enhancer factor 2C)
- MFSD12 (major facilitator superfamily domain containing 12)
- MITF (melanocyte inducing transcription factor)
- MKKS (MKKS centrosomal shuttling protein)
- MLPH (melanophilin)
- MREG (melanoregulin)
- MYO5A (myosin VA)
- NF1 (neurofibromin 1)
- OCA2 (OCA2 melanosomal transmembrane protein)
- OPN3 (opsin 3)
- OR51E2 (olfactory receptor family 51 subfamily E member 2)
- PIKFYVE (phosphoinositide kinase, FYVE-type zinc finger containing)
- PMEL (premelanosome protein)
- POMC (proopiomelanocortin)
- RAB11A (RAB11A, member RAS oncogene family)
- RAB11B (RAB11B, member RAS oncogene family)
- RAB17 (RAB17, member RAS oncogene family)
- RAB1A (RAB1A, member RAS oncogene family)
- RAB27A (RAB27A, member RAS oncogene family)
- RAB32 (RAB32, member RAS oncogene family)
- RAB38 (RAB38, member RAS oncogene family)
- SHROOM2 (shroom family member 2)
- SHROOM3 (shroom family member 3)
- SLC45A2 (solute carrier family 45 member 2)
- SNAI2 (snail family transcriptional repressor 2)
- SNAPIN (SNAP associated protein)
- SYT14P1 (synaptotagmin 14 pseudogene 1)
- TH (tyrosine hydroxylase)
- TPCN2 (two pore segment channel 2)
- TYR (tyrosinase)
- TYRP1 (tyrosinase related protein 1)
- USP13 (ubiquitin specific peptidase 13)
- VPS33A (VPS33A core subunit of CORVET and HOPS complexes)
- VPS33B (VPS33B late endosome and lysosome associated)
- ZEB2 (zinc finger E-box binding homeobox 2)

Gene set: GOBP_PIGMENTATION
pigmentation
Exact source: GO:0043473
